Compounds and their targets, Probes & Drugs
Organism: Homo sapiens

PD224690: BTK (covalent; biochemical pActivity 6.85)
PD224917: BTK (covalent; biochemical pActivity 6.89; cellular pActivity 6.89)
PD224931: BTK (covalent; biochemical pActivity 6.92; cellular pActivity 6.92)
PD137215: BTK (covalent; biochemical pActivity 6.94; cellular pActivity 6.94)
PD224821: BTK (covalent; biochemical pActivity 6.9; cellular pActivity 6.3)
PD137211: BTK (covalent; biochemical pActivity 6.9; cellular pActivity 6.9)
R-Acalabrutinib: BTK (covalent; biochemical pActivity 7.0)
PD235086: BTK (covalent; biochemical pActivity 7.01)
PD235456: BTK (covalent; biochemical pActivity 7.02; cellular pActivity 7.02)
PD225127: BTK (covalent; biochemical pActivity 7.03)
PD235100: BTK (covalent; biochemical pActivity 7.03)
PD235459: BTK (covalent; biochemical pActivity 7.03; cellular pActivity 7.03)
PD234707: BTK (covalent; biochemical pActivity 7.05)
PD137206: BTK (covalent; biochemical pActivity 7.05; cellular pActivity 7.05)
PD137204: BTK (covalent; biochemical pActivity 7.07; cellular pActivity 7.07)
PD224859: BTK (covalent; biochemical pActivity 7.07; cellular pActivity 7.07)
PD224913: BTK (covalent; biochemical pActivity 7.0; cellular pActivity 7.0)
PD137227: BTK (covalent; biochemical pActivity 7.12; cellular pActivity 7.12)
PD135149: BTK (covalent; biochemical pActivity 7.12; cellular pActivity 7.12); LYN (covalent; biochemical pActivity 6.31; cellular pActivity 6.31)
PD138715: BTK (covalent; biochemical pActivity 7.15)
PD235096: BTK (covalent; biochemical pActivity 7.16)
PD234731: BTK (covalent; biochemical pActivity 7.16; cellular pActivity 7.16)
PD137218: BTK (covalent; biochemical pActivity 7.17; cellular pActivity 7.17)
PD137980: BTK (covalent; biochemical pActivity 7.18; cellular pActivity 6.43)
PD137224: BTK (covalent; biochemical pActivity 7.19; cellular pActivity 7.19)
PD234748: BTK (covalent; biochemical pActivity 7.19; cellular pActivity 7.19)
PD224919: BTK (covalent; biochemical pActivity 7.1; cellular pActivity 7.1)
PD169927: BTK (covalent; biochemical pActivity 7.23)
PD137222: BTK (covalent; biochemical pActivity 7.24; cellular pActivity 7.24)
PD224915: BTK (covalent; biochemical pActivity 7.24; cellular pActivity 7.24)
PD169973: BTK (covalent; biochemical pActivity 7.27)
PD224689: BTK (covalent; biochemical pActivity 7.28)
PD235085: BTK (covalent; biochemical pActivity 7.28)
PD137977: BTK (covalent; biochemical pActivity 7.29; cellular pActivity 6.54)
PD169896: BTK (covalent; biochemical pActivity 7.29; cellular pActivity 6.98)
PD138969: BTK (covalent; biochemical pActivity 7.32)
PD224927: BTK (covalent; biochemical pActivity 7.34; cellular pActivity 7.34)
PD224895: BTK (covalent; biochemical pActivity 7.35; cellular pActivity 7.35)
PD169846: BTK (covalent; biochemical pActivity 7.36)
PD137376: BTK (covalent; biochemical pActivity 7.39; cellular pActivity 7.39)
